Gene set: PMC8763317-MO-018-D1MO00236H-s002.xlsx-PHF21A S0 1-Gene Names PHF21A
Species: Homo sapiens
Database: Enrichr library Rummagene transcription factors
Study: PMC8763317
Set type: gene sets mined from supplementary tables of open-access papers
Resource: https://rummagene.com/

Genes (592):
AAMP, ABCD3, ACACA, ACACB, ACOT9, ACTR2, ADD1, AFG3L2, AGGF1, AGK, AHNAK, AIMP1, AIMP2, AKAP1, AKAP8L, AKAP9, ALDH1B1, ALMS1, AMOT, ANAPC1, ANKFY1, ANKHD1, ANKHD1-EIF4EBP3, ANKRD17, ANKRD28,
ANKRD40, ANKRD52, ANKS1A, ANXA7, AP1M1, AP2B1, AP2S1, AP3M1, AP3S1, APC, APPL1, ARAF, ARHGAP21, ARHGEF10, ARHGEF2, ARID5B, ARMCX5-GPRASP2, ARPC1B, ASCC3, ATF3, ATG2B, ATOX1, ATP1A1, ATP2A2, ATP2B1,
ATP5F1A, ATP5F1C, ATXN10, ATXN2, BACH1, BANP, BAP1, BCKDHA, BCL7A, BCOR, BCORL1, BCR, BEND3, BICD2, BIRC6, BORCS6, BRCA2, BRD4, BUB1, BUB1B, CAD, CAMK2G, CAMSAP1, CAPN2, CAPRIN1,
CARM1, CASP8AP2, CCDC85C, CCDC88A, CCP110, CD2AP, CDK4, CDK5, CDK5RAP2, CDKAL1, CDKN2A, CENPF, CEP131, CEP170, CEP192, CEP44, CEP55, CEP85, CEP97, CHD6, CHD7, CHD8, CHD9, CHEK1, CIC,
CIP2A, CKAP5, CLP1, CLPX, CLTC, CLUH, CNOT1, CNOT12, CNOT2, COG4, COPA, COPB1, CREB1, CRK, CRKL, CRTC1, CRTC3, CRYBG3, CSTPP1, CTBP1, CTBP2, CTSB, CUL1, CUX1, DACH2,
DCAF5, DCAF7, DCP1A, DCP1B, DCTN2, DDHD1, DDOST, DDX20, DEAF1, DENND4C, DHX30, DIAPH3, DIMT1, DNA2, DNAJA1, DNAJC13, DNAJC2, DOCK7, DOT1L, DRG2, DSG2, DSP, DST, DVL2, DVL3,
DYNC1H1, DYNC2I1, E2F3, E2F6, E2F7, EDC4, EHBP1, EIF2B3, EIF2B5, EIF4ENIF1, ELP1, ELP6, ENTR1, EPB41L5, EPS15, EPS15L1, ERAL1, ERC1, EXOC4, EYA3, EYA4, FAF2, FAM120A, FAM193A, FAR1,
FARSA, FBRS, FKBP5, FLII, FLNA, FLNB, FOXK1, FOXM1, FXR2, FYCO1, GABPA, GABPB1, GALK1, GAPVD1, GCAT, GCC2, GCLM, GCN1, GEMIN2, GEMIN4, GFM1, GFPT1, GIGYF2, GMEB1, GMEB2,
GMPPA, GNE, GOLGA3, GOLGA5, GOLGB1, GON4L, GOPC, GPRASP2, GSE1, GSTCD, HACD3, HAUS6, HDAC1, HDAC2, HDAC5, HDHD5, HECTD1, HIVEP1, HK2, HLCS, HMG20A, HMG20B, HMMR, HOMEZ, HSDL2,
HSF1, HSPA8, HUWE1, IARS1, IARS2, ICE1, IFT74, IKBKG, INO80D, INPP5F, IPO4, IPO8, IRAK1, IRS2, IRS4, JMJD1C, JUP, KDM1A, KDM2B, KDM5A, KEAP1, KIAA1671, KIF11, KIF14, KIF15,
KIF17, KIF20B, KIF7, KLC1, KMT2B, KMT2D, KNL1, KNTC1, KPNB1, KTN1, L3MBTL2, L3MBTL3, LARP4, LIMD1, LIN54, LIN9, LMAN1, LONP1, LRBA, LRCH1, LRCH3, LRIF1, LRRC40, LRRC49, LUZP1,
MACF1, MAGED1, MANF, MAP1B, MAP2K2, MAP7D1, MAT2A, MBIP, MCCC1, MCCC2, MCM7, MECOM, MED20, METTL13, MGA, MITF, MORC4, MPHOSPH9, MRTFB, MTCH2, MTHFD1, MTR, MYBL2, MYCBP2, MYH10,
MYO1B, MYT1, N4BP2, NAMPT, NAV1, NBR1, NCLN, NCOA1, NCOA2, NCOR1, NCOR2, NDUFA10, NDUFS1, NDUFS7, NEFM, NEK1, NEK9, NFIA, NFKB1, NISCH, NKX2-5, NOL4, NOL4L, NPAT, NR2C2,
NRBF2, NUBP2, NUP107, NUP133, NUP160, NUP188, NUP205, NUP210, NUP214, NUP62, NUP85, NUP88, NUP93, NXF1, OBI1, OFD1, OGT, OSBPL11, P4HA1, PANK4, PASK, PC, PCCA, PCCB, PCM1,
PCNT, PEX14, PEX19, PEX5, PHC3, PHF12, PHF21A, PIAS1, PIGK, PIGT, PIKFYVE, PJA2, PLEC, PLEKHA5, PMPCB, POLH, POLR2B, POLRMT, POM121, POM121B, POM121C, PPFIA1, PPM1F, PPP5C, PPP6R1,
PRDM16, PRKDC, PRR12, PSMC1, PSMC4, PSMD1, PSMD11, PTPN13, PUM1, PXN, PYCR2, PYCR3, QSER1, R3HCC1L, RABEP1, RABGAP1, RAD50, RAD51, RAD54L2, RAF1, RAI14, RANBP2, RAPGEF6, RAPH1, RARS1,
RB1CC1, RBBP8, RBM11, RBM20, RCOR1, RCOR2, RCOR3, RELA, RESF1, RFX7, RLF, RNF40, RPAP3, RPL23, RPL38, RPS11, RPS15A, RPS21, RPS27, RPS27L, RPTOR, RRBP1, RREB1, RRM2, RTCB,
RUFY1, S100PBP, SALL1, SALL2, SAMD1, SAP130, SASS6, SCAMP3, SEC16A, SEC23IP, SEC31A, SFMBT1, SHMT1, SHROOM1, SIN3B, SIX4, SKA3, SKIC2, SLAIN1, SLC16A1, SLC25A1, SLC25A11, SLC25A13, SLC25A5, SLX4,
SMC1A, SNRPD1, SNX2, SOX8, SP2, SPAG5, SPART, SPC24, SQSTM1, SRM, SRP19, SSR4, STAU2, STOML2, STRN3, STT3A, SUCLA2, SUCLG1, SUMO1, SYNJ1, TACC3, TAF4B, TAF5, TAF7, TANGO6,
TANK, TASOR2, TBC1D15, TBC1D4, TBK1, TBKBP1, TBL2, TCAF1, TCF7L2, TECR, TET1, TET2, TFCP2, TFDP1, TFDP3, TFIP11, TIMM44, TIMM50, TJAP1, TMEM33, TMF1, TMUB1, TNIP1, TNPO1, TNRC6A,
TNRC6B, TOM1L1, TOX4, TP53BP2, TPGS1, TPR, TRAFD1, TRIM27, TRIP11, TRIP13, TRIP6, TRPS1, TSHZ3, TTC1, TTC27, TTC28, TTC4, TUBB2B, TUBB4A, TUBB4B, TUBB6, TUFM, TXNL1, UBR4, UBR5,
UNC45A, UPF1, UQCRC2, USF1, USO1, USP24, USP34, USP38, USP9X, UTRN, VDAC2, VEZF1, VPS35, VPS4B, WDCP, WDR26, WDR41, WDR6, WDR62, WTAP, WWOX, XPOT, XRN1, YEATS2, YTHDF1,
YTHDF2, YY1AP1, ZBED4, ZBTB1, ZBTB10, ZBTB11, ZBTB3, ZBTB33, ZBTB35, ZBTB40, ZBTB9, ZCCHC8, ZDBF2, ZEB1, ZEB2, ZFHX3, ZFHX4, ZFPM2, ZFYVE16, ZGRF1, ZMYM2, ZMYM3, ZMYM6, ZMYND8, ZNF143,
ZNF217, ZNF277, ZNF281, ZNF318, ZNF362, ZNF407, ZNF507, ZNF516, ZNF521, ZNF536, ZNF574, ZNF592, ZNF687, ZNF746, ZNF8, ZYX, ZZZ3
